long-chain fatty acyl-CoA hydrolase activity
Danio rerio, Gene Ontology annotations

Catalysis of the reaction: a long-chain fatty acyl-CoA + H2O = a long-chain fatty acid + CoA + H+. A long-chain fatty acid has an aliphatic tail containing 13 to 22 carbons.

Identifier: GO:0052816
Parent terms: is a fatty acyl-CoA hydrolase activity
Aspect: molecular function
Evidence codes: IBA biological aspect of ancestor; IDA direct assay; ISS sequence or structural similarity

Genes annotated directly (5):
- acot13 (acyl-CoA thioesterase 13): enables, IDA PMID:26067557
- acot11a (acyl-CoA thioesterase 11a): enables, IBA
- acot7 (acyl-CoA thioesterase 7): enables, IBA
- acot11b (acyl-CoA thioesterase 11b): enables, IBA
- desi2 (desumoylating isopeptidase 2): enables, ISS
